Set: MASTL human kinase ARCHS4 coexpression
Species: Homo sapiens
Database: Enrichr library ARCHS4 Kinases Coexp
Set type: genes whose expression correlates most with the named gene across public RNA-seq samples
Resource: http://amp.pharm.mssm.edu/archs4

Genes (299):
ACTL6A, AEN, ANLN, ARHGAP11A, ARHGAP19, ASPM, ATAD2, ATIC, AURKA, AURKB, BARD1, BIRC5, BLM, BRCA1, BRCA2, BRIP1, BRIX1, BUB1, BUB1B, BUB3, BZW1, CCNA2, CCNB1, CCNB2, CCNE1,
CCNE2, CCNF, CCT2, CCT3, CCT4, CCT5, CCT6A, CCT7, CCT8, CDC123, CDC20, CDC25A, CDC25C, CDC45, CDCA2, CDCA4, CDCA5, CDCA7, CDCA7L, CDCA8, CDK1, CDKN3, CEBPZ, CENPE, CENPH,
CENPN, CENPO, CENPQ, CENPU, CEP55, CHAF1A, CHEK1, CIP2A, CKAP2L, CKAP5, CKS1B, CKS2, CLSPN, COPS3, CRIPTO, CSE1L, CTNNAL1, CTPS1, DCP2, DDIAS, DDX21, DDX46, DEK, DEPDC1, DEPDC1B,
DHFR, DHFRP1, DHX15, DHX9, DIAPH3, DKC1, DLGAP5, DNA2, DNAJC9, DSCC1, DTL, E2F3, E2F8, ECT2, EIF1AX, EIF3M, ERCC6L, ESCO2, ESPL1, ETF1, EXO1, EXOSC9, FAM149B1, FANCA, FANCI,
FBXO5, FEN1, FOXM1, G3BP1, GART, GINS1, GINS2, GLO1, GMNN, GMPS, GTPBP4, GTSE1, H2AZ1, HASPIN, HAT1, HAUS6, HEATR1, HELLS, HJURP, HMGB2, HMMR, HNRNPA2B1, HNRNPAB, HNRNPC, HNRNPF,
HSP90AB1, HSPA8, HSPD1, IARS1, IGF2BP1, IGF2BP3, ILF2, INCENP, IPO5, IPO7, IQGAP3, KIF11, KIF14, KIF15, KIF20A, KIF20B, KIF22, KIF23, KIF2C, KIF4A, KIFC1, KNTC1, KPNA2, KPNB1, LDHB,
LIN9, LMNB1, MAD2L1, MAPRE1, MCM10, MCM2, MCM3, MCM4, MCM6, MCM7, MELK, MGME1, MIS18A, MKI67, MND1, MSH2, MSH6, MTHFD2, MYBL2, NAA50, NASP, NCAPD2, NCAPG, NCAPG2, NCAPH,
NDC1, NDC80, NEMP1, NOLC1, NOP58, NPM1, NUF2, NUP153, NUP155, NUP205, NUP50, NUSAP1, OIP5, ORC1, PA2G4, PAICS, PARP1, PARPBP, PBK, PCLAF, PCNA, PGAM1, PIMREG, PLK1, PLK4,
PMAIP1, POLA1, POLA2, POLD3, POLQ, PPAT, PPIA, PPIL1, PPP1CC, PRIM1, PRKDC, PRMT3, PRR11, PSMA4, PTGES3, QSER1, RACGAP1, RAD51AP1, RAD54B, RAD54L, RAN, RANBP1, RBBP8, RCC2, RFC2,
RFC3, RFC4, RFC5, RFWD3, RNASEH2A, RRM1, RRM2, RRP1B, RUMY1, RUMY2, RUMY4, SAE1, SASS6, SERBP1, SF3B3, SGO1, SHCBP1, SINHCAF, SKA3, SKP2, SLC16A1, SMARCC1, SMC1A, SMC2, SMC3,
SMC4, SMS, SNRPB, SPAG5, SPDL1, SRPK1, SRSF1, SRSF10, SRSF3, SRSF7, SSB, SSRP1, STIL, STK26, SUPT16H, SYNCRIP, TARS1, TCF19, TCOF1, TCP1, TICRR, TIMELESS, TMEM97, TMPO, TOPBP1,
TPX2, TRIP13, TROAP, TSR1, TTK, TUBA1B, TUBB, TUBG1, TYMS, UBA2, UBE2C, UBE2T, UNG, URB2, USP1, VRK1, WDHD1, WDR43, WDR76, XPO1, XRCC5, XRCC6, ZWILCH, ZWINT
